# failure of morula compaction

Organism: Mus musculus
Source: Mouse Genome Informatics, Mammalian Phenotype annotations of single-gene genotypes

inability to initiate or maintain the first cell differentiation event in mammalian development, occurring at the late eight-cell stage in the mouse, whereby cells on the outer part of the morula become flattened and bound tightly together with the formation of desmosomes and gap junctions, becoming nearly indistinguishable

Genes whose perturbation gives this phenotype (12):
- Kif11 (kinesin family member 11): Kif11<Gt(XE579)Byg>/Kif11<Gt(XE579)Byg> PMID:17449012
- Aatf (apoptosis antagonizing transcription factor): Aatf<Gt(pGT1.8geo)3Pgr>/Aatf<Gt(pGT1.8geo)3Pgr> PMID:11071758
- Rbm19 (RNA binding motif protein 19): Rbm19<Gt(XC768)Byg>/Rbm19<Gt(XC768)Byg> PMID:19087264
- Thoc3 (THO complex 3): Thoc3<em1(IMPC)J>/Thoc3<em1(IMPC)J>
- Cdk8 (cyclin dependent kinase 8): Cdk8<GT(RRS314)Byg>/Cdk8<GT(RRS314)Byg> PMID:17620419
- Dcaf13 (DDB1 and CUL4 associated factor 13): Dcaf13<em1Hyfn>/Dcaf13<em1Hyfn> PMID:30111536
- Pop5 (processing of precursor 5, ribonuclease P/MRP family (S. cerevisiae)): Pop5<em1(IMPC)J>/Pop5<em1(IMPC)J>
- Xab2 (XPA binding protein 2): Xab2<tm1Tnka>/Xab2<tm1Tnka> PMID:15725628; Xab2<tm2Tnka>/Xab2<tm2Tnka> PMID:15725628
- Ddx18 (DEAD box helicase 18): Ddx18<em1(IMPC)Bay>/Ddx18<em1(IMPC)Bay>
- Npat (nuclear protein in the AT region): Npat<Mpv20>/Npat<Mpv20> PMID:9199343
- Cdh1 (cadherin 1): Cdh1<tm1Cbm>/Cdh1<tm1Cbm> PMID:7846066
- Ebna1bp2 (EBNA1 binding protein 2): Ebna1bp2<em1(IMPC)Tcp>/Ebna1bp2<em1(IMPC)Tcp>

Identifier: MP:0012111
Parent terms: is a abnormal embryonic tissue physiology; is a abnormal preimplantation embryo development
